GO term: type III intermediate filament
Species: Homo sapiens
Database: Gene Ontology annotations
Description: A type of intermediate filament, typically made up of one or more of the proteins vimentin, desmin, glial fibrillary acidic protein (GFAP), and peripherin. Unlike the keratins, the type III proteins can form both homo- and heteropolymeric IF filaments.
Identifier: GO:0045098
Parent terms: is a intermediate filament
Aspect: cellular component
Evidence codes: IBA biological aspect of ancestor; IDA direct assay

Genes annotated directly (3):
- PRPH (peripherin): is active in, IBA
- VMAC (vimentin type intermediate filament associated coiled-coil protein): is active in, IBA
- UPP2 (uridine phosphorylase 2): located in, IDA PMID:11278417
